Organism: Homo sapiens
Source: Probes & Drugs

Targets (7):
- GRIN1 (glutamate ionotropic receptor NMDA type subunit 1): antagonist; biochemical pActivity 8.25
- GRIN2A (glutamate ionotropic receptor NMDA type subunit 2A): biochemical pActivity 7.56
- GRIN2B (glutamate ionotropic receptor NMDA type subunit 2B): biochemical pActivity 7.56
- GRIN2C (glutamate ionotropic receptor NMDA type subunit 2C): biochemical pActivity 7.56
- GRIN2D (glutamate ionotropic receptor NMDA type subunit 2D): biochemical pActivity 7.56
- GRIN3A (glutamate ionotropic receptor NMDA type subunit 3A): biochemical pActivity 7.56
- GRIN3B (glutamate ionotropic receptor NMDA type subunit 3B): biochemical pActivity 7.56

Compound: GV-196771
